# paracoccidioidomycosis

Organism: Xenopus tropicalis
Source: Alliance of Genome Resources disease annotations
Evidence codes: IEA electronic annotation

A primary systemic mycosis that results in systemic fungal infection located in mucosa, located in lymph nodes, located in bone, located in skin or located in lungs, has material basis in Paracoccidioides brasiliensis.

Associated genes (7):
- il18 (interleukin 18 gene 1): marker via orthology, IEA based on IL18 (Hsa)
- tnf (tumor necrosis factor): implicated via orthology, IEA based on TNF (Hsa)
- cfb (complement factor B): marker via orthology, IEA based on CFB (Hsa)
- il1b (interleukin 1 beta): marker via orthology, IEA based on IL1B (Hsa)
- LOC100496716 (interleukin-18): marker via orthology, IEA based on IL18 (Hsa)
- mhc2-dab (major histocompatibility complex, class II, DA beta): implicated via orthology, IEA based on HLA-DRB1 (Hsa)
- LOC105946938 (interleukin-1 beta-like): marker via orthology, IEA based on IL1B (Hsa)

Identifier: DOID:12662
Synonyms: mucocutaneous-lymphangitic paracoccidioidomycosis; paracoccidioidal mycosis; paracoccidioidomycoses; South American blastomycosis
Parent terms: is a cutaneous mycosis; is a primary systemic mycosis; is a bone disease; is a cellulitis; is a lung disease; is a lymph node disease
